# WAY-277545

Organism: Homo sapiens
Source: Probes & Drugs

Targets (7):
- MEN1 (menin 1): biochemical pActivity 4.55
- KMT2A (lysine methyltransferase 2A): biochemical pActivity 4.55
- ALDH1A1 (aldehyde dehydrogenase 1 family member A1): biochemical pActivity 5.0
- CRHBP (corticotropin releasing hormone binding protein): biochemical pActivity 5.25
- TGR: biochemical pActivity 4.35
- ALOX15 (arachidonate 15-lipoxygenase): biochemical pActivity 4.6
- CRHR2 (corticotropin releasing hormone receptor 2): biochemical pActivity 5.25
